# fructose transmembrane transporter activity

Organism: Xenopus tropicalis
Source: Gene Ontology annotations
Aspect: molecular function
Evidence codes: IEA electronic annotation

Enables the transfer of fructose from one side of a membrane to the other. Fructose exists in a open chain form or as a ring compound. D-fructose is the sweetest of the sugars and is found free in a large number of fruits and honey.

Genes annotated directly: enables, IEA (5):
slc2a11, slc2a11.2, slc2a11.3, slc2a11l2, slc2a5

Further genes annotated to more specific terms (1):
slc5a10

Identifier: GO:0005353
Synonyms: fructose permease activity; fructose porter activity
Parent terms: is a hexose transmembrane transporter activity
Child terms with annotated genes: fructose:sodium symporter activity (1)
